GO term: serine import across plasma membrane
Species: Saccharomyces cerevisiae S288C
Database: Gene Ontology annotations
Description: The directed movement of serine from outside of a cell, across the plasma membrane and into the cytosol.
Identifier: GO:0098718
Synonyms: serine import into cell
Parent terms: is a serine transport; is a amino acid import across plasma membrane; is a carboxylic acid transmembrane transport
Aspect: biological process
Evidence codes: IGI genetic interaction; IMP mutant phenotype

Genes annotated directly (2):
- AGP1 (amino acid transporter AGP1): involved in, IGI with GNP1 PMID:32845888; IMP PMID:32845888
- GNP1 (glutamine permease GNP1): involved in, IGI with AGP1 PMID:32845888; IMP PMID:32845888
